# regulation of establishment of protein localization to plasma membrane

Organism: Homo sapiens
Source: Harmonizome dataset GO Biological Process Annotations
Set type: biological process
Association: gene-biological process associations from curated gene annotations
Measurement: association by literature curation

Any process that modulates the frequency, rate or extent of the directed movement of a protein to a specific location in the plasma membrane. (Gene Ontology, GO_0090003)

Genes (43):
- ACSL3 (acyl-CoA synthetase long chain family member 3)
- AKT1 (AKT serine/threonine kinase 1)
- APPL1 (adaptor protein, phosphotyrosine interacting with PH domain and leucine zipper 1)
- AR (androgen receptor)
- ARF6 (ARF GTPase 6)
- ARHGEF16 (Rho guanine nucleotide exchange factor 16)
- BCL2L1 (BCL2 like 1)
- CIB1 (calcium and integrin binding 1)
- CLIP3 (CAP-Gly domain containing linker protein 3)
- CNST (consortin, connexin sorting protein)
- CSK (C-terminal Src kinase)
- DLG1 (discs large MAGUK scaffold protein 1)
- DPP10 (dipeptidyl peptidase like 10)
- EPHA2 (EPH receptor A2)
- GOPC (golgi associated PDZ and coiled-coil motif containing)
- GPER1 (G protein-coupled estrogen receptor 1)
- ITGA3 (integrin subunit alpha 3)
- ITGB1 (integrin subunit beta 1)
- KIF5B (kinesin family member 5B)
- LDLRAP1 (low density lipoprotein receptor adaptor protein 1)
- LRRC15 (leucine rich repeat containing 15)
- LYPLA1 (lysophospholipase 1)
- LYPLAL1 (lysophospholipase like 1)
- NKD2 (NKD inhibitor of Wnt signaling pathway 2)
- PDPK1 (3-phosphoinositide dependent protein kinase 1)
- PID1 (phosphotyrosine interaction domain containing 1)
- PIK3R1 (phosphoinositide-3-kinase regulatory subunit 1)
- PKDCC (protein kinase domain containing, cytoplasmic)
- PPFIA1 (PPFI scaffold protein A1)
- PPP2R5A (protein phosphatase 2 regulatory subunit B'alpha)
- PRKCI (protein kinase C iota)
- RACK1 (receptor for activated C kinase 1)
- RAMP3 (receptor activity modifying protein 3)
- RANGRF (RAN guanine nucleotide release factor)
- RER1 (retention in endoplasmic reticulum sorting receptor 1)
- RHOG (ras homolog family member G)
- RHOQ (ras homolog family member Q)
- SORBS1 (sorbin and SH3 domain containing 1)
- STX4 (syntaxin 4)
- TMBIM1 (transmembrane BAX inhibitor motif containing 1)
- TMEM59 (transmembrane protein 59)
- VAMP4 (vesicle associated membrane protein 4)
- WNK3 (WNK lysine deficient protein kinase 3)

Link: http://amigo.geneontology.org/amigo/term/GO:0090003
